Organism: Rattus norvegicus
Source: miEAA, miRWalk GO mature

microRNAs (1):
rno-miR-132-3p

microRNA set: GO0007585 respiratory gaseous exchange
